Disease: cataract 38
Species: Homo sapiens
Database: GenCC gene-disease validity submissions
Identifier: MONDO:0013859

Genes (1):
- AGK (acylglycerol kinase): limited (autosomal recessive, Labcorp Genetics (formerly Invitae)) PMID:22415731 PMID:31980526
